acute myocarditis
Danio rerio, Alliance of Genome Resources disease annotations

Identifier: DOID:3951
Parent terms: is a myocarditis
Evidence codes: IEA electronic annotation

Associated genes (1):
- cd40 (CD40 molecule, TNF receptor superfamily member 5): marker via orthology, IEA based on CD40 (Hsa)
